Organism: Mus musculus (genes given as human orthologs)
Source: Harmonizome dataset MPO Gene-Phenotype Associations
Set type: phenotype
Association: gene-phenotype associations from phenotyping studies of knockout mice
Measurement: association by various assays depending on phenotype

Genes (7):
- ITGB1 (integrin subunit beta 1)
- SCUBE1 (signal peptide, CUB domain and EGF like domain containing 1)
- BRD2 (bromodomain containing 2)
- APAF1 (apoptotic peptidase activating factor 1)
- HLA-DOA (major histocompatibility complex, class II, DO alpha)
- ALX1 (ALX homeobox 1)
- OVOL2 (ovo like zinc finger 2)

Set: increased embryonic neuroepithelium thickness
increased width of the epithelial cell layer that lines the neural tube and develops into the nervous system and into the neural crest cells (Mammalian Phenotype Ontology, MP_0012702)
Link: http://www.informatics.jax.org/searches/Phat.cgi?id=MP:0012702
